Plasma cell, Airway
Homo sapiens, CellMarker 2.0

Cell Ontology: CL:0000786
Papers: Longitudinal profiling of respiratory and systemic immune responses reveals myeloid cell-driven lung inflammation in severe COVID-19. Immunity 2021 (PMID 33765436)
Tissue: Airway
Condition: normal

Marker genes (2):
- CD19 (CD19 molecule): experiment (PMID 33765436)
- JCHAIN (joining chain of multimeric IgA and IgM): experiment (PMID 33765436)
